# Supratentorial Neoplasms

Organism: Rattus norvegicus
Source: Rat Genome Database disease ontology annotations
Further genes annotated only to more specific terms: 404
Evidence codes: ISO sequence orthology

Primary and metastatic (secondary) tumors of the brain located above the tentorium cerebelli, a fold of dura mater separating the CEREBELLUM and BRAIN STEM from the cerebral hemispheres and DIENCEPHALON (i.e., THALAMUS and HYPOTHALAMUS and related structures). In adults, primary neoplasms tend to arise in the supratentorial compartment, whereas in children they occur more frequently in the infratentorial space. Clinical manifestations vary with the location of the lesion, but SEIZURES; APHASIA; HEMIANOPSIA; hemiparesis; and sensory deficits are relatively common features. Metastatic supratentorial neoplasms are frequently multiple at the time of presentation.

Genes annotated directly (1):
- Pms2 (PMS1 homolog 2, mismatch repair system component): ISO from CTD PMID:15077197

Identifier: DOID:9006537
Synonyms: Benign Supratentorial Neoplasm; Benign Supratentorial Neoplasms; Malignant Supratentorial Neoplasm; Malignant Supratentorial Neoplasms; Primary Supratentorial Neoplasm; Primary Supratentorial Neoplasms
Parent terms: is a Brain Neoplasms
Child terms with annotated genes: supratentorial cancer (405); diencephalic neoplasm (39)
